microRNA set: CARD8 inflammasome complex assembly (GO:0140633)
Species: Homo sapiens
Database: miEAA, GO Annotations indirect mature

microRNAs (66):
hsa-miR-10a-5p hsa-miR-10b-5p hsa-miR-15a-5p hsa-miR-16-5p hsa-miR-1827 hsa-miR-1910-3p hsa-miR-194-5p hsa-miR-219a-1-3p hsa-miR-221-5p hsa-miR-224-3p hsa-miR-2467-3p hsa-miR-3160-3p hsa-miR-3165 hsa-miR-3190-5p hsa-miR-3202 hsa-miR-339-5p hsa-miR-3612 hsa-miR-3613-3p hsa-miR-363-5p hsa-miR-3672 hsa-miR-375-3p hsa-miR-377-5p hsa-miR-383-3p hsa-miR-3926 hsa-miR-4257
hsa-miR-431-5p hsa-miR-4421 hsa-miR-4487 hsa-miR-4493 hsa-miR-4533 hsa-miR-455-3p hsa-miR-4635 hsa-miR-4668-5p hsa-miR-4684-5p hsa-miR-4695-5p hsa-miR-4698 hsa-miR-4724-5p hsa-miR-4725-5p hsa-miR-4786-5p hsa-miR-4793-5p hsa-miR-4797-5p hsa-miR-522-3p hsa-miR-548c-3p hsa-miR-548s hsa-miR-555 hsa-miR-558 hsa-miR-5699-3p hsa-miR-593-3p hsa-miR-6079 hsa-miR-6086
hsa-miR-629-5p hsa-miR-6499-3p hsa-miR-650 hsa-miR-6511a-5p hsa-miR-6516-5p hsa-miR-661 hsa-miR-665 hsa-miR-6732-3p hsa-miR-6745 hsa-miR-6818-3p hsa-miR-6861-5p hsa-miR-6864-3p hsa-miR-6895-3p hsa-miR-769-5p hsa-miR-7977 hsa-miR-8073
